# protein sumoylation

Organism: Homo sapiens
Source: Harmonizome dataset GO Biological Process Annotations 2015
Set type: biological process

The process in which a SUMO protein (small ubiquitin-related modifier) is conjugated to a target protein via an isopeptide bond between the carboxyl terminus of SUMO with an epsilon-amino group of a lysine residue of the target protein. (Gene Ontology, GO_0016925)

Genes (27):
SENP6, SUMO3, SUMO2, TRIM28, SUMO4, PIAS1, CBX4, TRPM4, NSMCE2, EYA1, IFIH1, TOPORS, SUMO1, UBE2I, SENP2, SENP5, RNF212, RANBP2, SENP1, EGR2, UBA2, MUL1, PIAS3, PIAS4, PIAS2,
BCL11A, SAE1

Link: http://amigo.geneontology.org/amigo/term/GO:0016925
